Organism: Homo sapiens
Source: miEAA, GO Annotations indirect mature

microRNAs (54):
hsa-miR-106a-5p, hsa-miR-106b-5p, hsa-miR-124-3p, hsa-miR-130b-3p, hsa-miR-134-5p, hsa-miR-143-3p, hsa-miR-17-5p, hsa-miR-183-3p, hsa-miR-183-5p, hsa-miR-186-5p, hsa-miR-1910-5p, hsa-miR-192-5p, hsa-miR-20a-5p, hsa-miR-20b-5p, hsa-miR-2114-5p, hsa-miR-215-5p, hsa-miR-218-5p, hsa-miR-221-5p, hsa-miR-223-3p, hsa-miR-25-3p, hsa-miR-29a-3p, hsa-miR-29b-3p, hsa-miR-29c-3p, hsa-miR-30c-5p, hsa-miR-3529-3p,
hsa-miR-3609, hsa-miR-3622b-5p, hsa-miR-375-3p, hsa-miR-3910, hsa-miR-4292, hsa-miR-4308, hsa-miR-4452, hsa-miR-4493, hsa-miR-4521, hsa-miR-455-3p, hsa-miR-4697-3p, hsa-miR-4720-5p, hsa-miR-4796-3p, hsa-miR-4799-3p, hsa-miR-519d-3p, hsa-miR-526b-3p, hsa-miR-548ah-5p, hsa-miR-548at-5p, hsa-miR-548az-5p, hsa-miR-548n, hsa-miR-548t-5p, hsa-miR-5588-5p, hsa-miR-605-3p, hsa-miR-6126, hsa-miR-6791-5p,
hsa-miR-769-5p, hsa-miR-8073, hsa-miR-9-3p, hsa-miR-93-5p

microRNA set: integrin alpha4-beta1 complex (GO:0034668)
